Organism: Homo sapiens
Source: Probes & Drugs

Targets (12):
- HDAC5 (histone deacetylase 5): cellular pActivity 7.54
- HDAC10 (histone deacetylase 10): cellular pActivity 7.54
- HDAC9 (histone deacetylase 9): cellular pActivity 7.54
- HDAC11 (histone deacetylase 11): cellular pActivity 7.54
- HDAC1 (histone deacetylase 1): biochemical pActivity 7.54
- HDAC8 (histone deacetylase 8): cellular pActivity 7.54
- CYP3A4 (cytochrome P450 family 3 subfamily A member 4): biochemical pActivity 5.28
- HDAC4 (histone deacetylase 4): cellular pActivity 7.54
- HDAC3 (histone deacetylase 3): cellular pActivity 7.54
- HDAC6 (histone deacetylase 6): cellular pActivity 7.54
- HDAC2 (histone deacetylase 2): cellular pActivity 7.54
- HDAC7 (histone deacetylase 7): cellular pActivity 7.54

Compound: ADS-102550
